Organism: Homo sapiens
Source: miEAA, miRPathDB Reactome mature

microRNAs (24):
- hsa-miR-584-5p
- hsa-miR-1255a
- hsa-miR-454-3p
- hsa-miR-130b-3p
- hsa-miR-653-5p
- hsa-miR-301b-3p
- hsa-miR-378a-3p
- hsa-miR-488-3p
- hsa-miR-130a-3p
- hsa-miR-92a-1-5p
- hsa-miR-550a-3p
- hsa-miR-7973
- hsa-miR-6859-3p
- hsa-miR-6716-5p
- hsa-miR-6846-3p
- hsa-miR-4295
- hsa-miR-9-3p
- hsa-miR-2054
- hsa-miR-6730-5p
- hsa-miR-301a-3p
- hsa-miR-3666
- hsa-miR-1255b-5p
- hsa-miR-96-3p
- hsa-miR-216b-5p

microRNA set: Spry regulation of FGF signaling
